photosensitive trichothiodystrophy 3
Xenopus tropicalis, Alliance of Genome Resources disease annotations

A photosensitive trichothiodystrophy that has material basis in homozygous or compound heterozygous mutation in the GTF2H5 gene on chromosome 6q25.3.

Identifier: DOID:0111871
Synonyms: trichothiodystrophy, complementation group A; TTD3; TTDA
Parent terms: is a autosomal recessive disease; is a photosensitive trichothiodystrophy
Evidence codes: IEA electronic annotation

Associated genes (1):
- gtf2h5 (general transcription factor IIH subunit 5): implicated via orthology, IEA based on GTF2H5 (Hsa)
